Organism: Homo sapiens
Source: Rat Genome Database disease ontology annotations
Evidence codes: EXP inferred from experiment; IAGP association of genotype and phenotype

Genes annotated directly (1):
- NR3C2 (nuclear receptor subfamily 3 group C member 2): EXP from CTD; IAGP from OMIM; IAGP from ClinVar PMID:16611713; 5 more

Disease: Hypertension, Early-Onset, Autosomal Dominant, with Severe Exacerbation in Pregnancy
Identifier: DOID:9002298
Synonyms: HYPERTENSION, EARLY-ONSET, AUTOSOMAL DOMINANT, WITH EXACERBATION IN PREGNANCY; PSEUDOHYPERALDOSTERONISM TYPE 2
Parent terms: is a hypertension
